ETV3L (ETS variant transcription factor 3 like)
Homo sapiens, ChEA3 tissue library, innate immunity

Content: genes co-expressed with the factor in samples of this tissue

Co-expressed genes (300):
EHD1, ZNRF1, HLX, SLAMF1, FPGS, BATF, LIMS2, SCN1B, ADA, ADIRF, CFAP99, HPN, ACOX3, LY6K, RASL11A, TMEM54, SBSN, NANS, TRIP10, RHCG, SLC22A1, SLCO3A1, TNIP1, SLC25A28, MOB2,
ICAM1, HES4, BCL3, PTGIR, TMEM63B, CAPSL, CTNNBL1, NEURL3, CTD-3088G3.8, STAT5A, STX5, ARID5A, PRR5, LRG1, MRPS24, CCDC9, CDCA4, CHMP4B, MAD2L2, SNCG, RHOC, GMEB2, CCL3, ELL, NECTIN2,
GPAT4, RP11-397E7.4, ACTN2, FFAR3, DYRK3, BAG1, GADD45G, BCL2A1, RBM22, APOL2, TNFAIP8, STAT4, ADORA2A, GPR42, SPHK1, ISG20, KMO, ICAM4, C11orf91, SHF, GGN, ANKLE2, GFPT2, C1orf21, IL15,
PRPF3, TSLP, NFKB2, SMIM3, PERM1, ISG15, CYRIA, PML, ZP3, SOCS3, OGFR, NFKBIB, KIRREL2, INAFM1, IL1RN, SAP30BP, TNFRSF1B, GADD45B, CCL3L3, SOCS1, RND1, CDC42EP2, NOD1, SMTN, TTC4,
MAMLD1, N4BP2L1, METTL1, TICAM1, MAD2L1BP, SERPINB1, PHF11, LRRFIP2, CCL5, FAM186B, TNIP2, GPR132, EPOP, RP11-465B22.3, C2orf76, SDC4, YJU2, PPP3CC, IL10, GCKR, ZGPAT, THAP3, KRTCAP3, RBM17, RP4-583P15.15,
RP11-574K11.31, SQOR, TRADD, SHFL, HES1, ADPRS, SOD2, IL19, ELMO3, GPRC5A, SPATA31E1, RIPK1, SSTR2, LCN6, PLGRKT, GCGR, S100A3, ITPKC, NIPAL4, PTX3, ASTL, PTGES3P1, LYZL2, RP11-134F2.8, NFKBIA,
SMS, LIN37, TSPAN33, TRMT44, DTX2, COXFA4L3, XIRP1, REC8, DNAAF1, MB21D2, TNFSF9, RP11-234B24.6, NFKBIE, DUSP2, APOL1, FBXL8, GBP2, G0S2, POMZP3, SCNN1D, ANGPTL4, TRAF1, RELA, WI2-1896O14.1, UPP1,
ELL2, CEBPD, LPCAT1, CDKN1A, THAP2, MMP19, TRAF3IP2, CYP7B1, GGCT, LITAF, SLC2A6, IL15RA, IER3, AANAT, TJP2, PANX1, RPLP0P2, ATF7IP2, DYNLT1, ZBTB42, TRIM25, SBNO2, CDK9, MRGBP, ADAD2,
SPSB1, BCORP1, SLCO4A1, TNIP3, BATF2, MAP2K3, CCM2, TNFRSF6B, MCRIP1, PARP12, BANP, SMG9, SLAMF7, PTPN2, ZBTB17, PRDM8, DNAJB6, URGCP, HEATR9, UBE2S, PLEKHO1, ZNF277, PGM5, RIPOR3, HAS1,
EFNA1, C18ORF21, IL27, SETP9, SPATA2, CREB3, TLCD1, RAD9A, TGM7, R3HDM4, MICALL1, FSD1L, CINP, TRMT61A, CCL4, ABTB2, PDSS1, AMPD3, ETV7, ARMC5, VPS9D1, GTF2B, CDKN2B, STRIP2, CD40,
WTAP, ADRB2, RTP4, MPZL1, RP11-468E2.4, CASP5, RHOU, CDC42BPG, SNN, KLF9, GPATCH3, NAPA, NCS1, IFI35, TREH, TAL2, IL36RN, RP11-705C15.2, RNF19B, TMEM217, AC013461.1, ARFRP1, TXNL4B, IL7, MRPL14,
WBP4, DHX58, CSF3, C7orf25, OASL, RELB, MUC1, LENG1, PIM3, BLACE, PRODH2, GNRH2, C8orf76, SMCO4, ZNF200, UBE2J2, RRAD, TCP10L2, IL4R, TSSC4, KISS1R, INSIG1, LHX2, MMAA, AC110615.1
